Progressive Cone Dystrophy
Homo sapiens, DisGeNET, all sources

UMLS: C3665342
Class: Disease or Syndrome

Score below 0.1, mostly text-mined (7):
CNGA3, CNGB3, RDH5, GNAT2, GUCA1A, PDE6C, MIR211
